# NEURODEGENERATION, EARLY-ONSET, WITH CHOREOATHETOID MOVEMENTS AND MICROCYTIC ANEMIA

Organism: Homo sapiens
Source: Rat Genome Database disease ontology annotations
Evidence codes: IAGP association of genotype and phenotype

An autosomal recessive disorder characterized by severe psychomotor developmental abnormalities and functional iron deficiency.

Genes annotated directly (1):
- IREB2 (iron responsive element binding protein 2): IAGP from OMIM; IAGP from ClinVar PMID:25741868; IAGP from ClinVar PMID:28492532

Identifier: DOID:9009167
Synonyms: IREB2-RELATED CONDITION; NDCAMA; NEURODEGENERATION, EARLY-ONSET, WITH CHOREOATHETOSIS AND MICROCYTIC ANEMIA
Parent terms: is a microcytic anemia; is a neurodegenerative disease
